Organism: Homo sapiens
Source: Enrichr library Rare Diseases AutoRIF Gene Lists
Set type: genes associated with a disease
Resource: https://amp.pharm.mssm.edu/geneshot/

Genes (95):
- ACP5 (acid phosphatase 5, tartrate resistant)
- AFP (alpha fetoprotein)
- ASPSCR1 (ASPSCR1 tether for SLC2A4, UBX domain containing)
- ATF7 (activating transcription factor 7)
- ATL1 (atlastin GTPase 1)
- BAD (BCL2 associated agonist of cell death)
- C9orf72 (C9orf72-SMCR8 complex subunit)
- CASP1 (caspase 1)
- CD276 (CD276 molecule)
- CHAD (chondroadherin)
- CIC (capicua transcriptional repressor)
- COL1A1 (collagen type I alpha 1 chain)
- CSF1 (colony stimulating factor 1)
- CTHRC1 (collagen triple helix repeat containing 1)
- CYP24A1 (cytochrome P450 family 24 subfamily A member 1)
- DCSTAMP (dendrocyte expressed seven transmembrane protein)
- DENND2B (DENN domain containing 2B)
- DERA (deoxyribose-phosphate aldolase)
- DPT (dermatopontin)
- EGF (epidermal growth factor)
- F2 (coagulation factor II, thrombin)
- FH (fumarate hydratase)
- FKBP5 (FKBP prolyl isomerase 5)
- FOS (Fos proto-oncogene, AP-1 transcription factor subunit)
- FUS (FUS DNA/RNA binding protein)
- GALE (UDP-galactose-4-epimerase)
- GPI (glucose-6-phosphate isomerase)
- GRN (granulin precursor)
- H3-3A (H3.3 histone A)
- H3-3B (H3.3 histone B)
- HBM (hemoglobin subunit mu)
- HDAC6 (histone deacetylase 6)
- HLA-A (major histocompatibility complex, class I, A)
- HLA-B (major histocompatibility complex, class I, B)
- HNRNPA1 (heterogeneous nuclear ribonucleoprotein A1)
- HNRNPA2B1 (heterogeneous nuclear ribonucleoprotein A2/B1)
- HNRNPA3 (heterogeneous nuclear ribonucleoprotein A3)
- HNRNPAB (heterogeneous nuclear ribonucleoprotein A/B)
- HP (haptoglobin)
- HSPA8 (heat shock protein family A (Hsp70) member 8)
- IDE (insulin degrading enzyme)
- IDS (iduronate 2-sulfatase)
- IHH (Indian hedgehog signaling molecule)
- IKBKB (inhibitor of nuclear factor kappa B kinase subunit beta)
- IL6 (interleukin 6)
- INS (insulin)
- IRF3 (interferon regulatory factor 3)
- KIN (Kin17 DNA and RNA binding protein)
- KY (kyphoscoliosis peptidase)
- LCAT (lecithin-cholesterol acyltransferase)
- LRP4 (LDL receptor related protein 4)
- LRP5 (LDL receptor related protein 5)
- MAL (mal, T cell differentiation protein (MAL blood group))
- MAPT (microtubule associated protein tau)
- MARCO (macrophage receptor with collagenous structure)
- MEST (mesoderm specific transcript)
- NFATC1 (nuclear factor of activated T cells 1)
- NLRP3 (NLR family pyrin domain containing 3)
- NPLOC4 (NPL4 homolog, ubiquitin recognition factor)
- NUP205 (nucleoporin 205)
- OPTN (optineurin)
- PABPN1 (poly(A) binding protein nuclear 1)
- PIGV (phosphatidylinositol glycan anchor biosynthesis class V)
- PLAT (plasminogen activator, tissue type)
- PML (PML nuclear body scaffold)
- POLE (DNA polymerase epsilon, catalytic subunit)
- POLI (DNA polymerase iota)
- PRKN (parkin RBR E3 ubiquitin protein ligase)
- PTH (parathyroid hormone)
- RAB10 (RAB10, member RAS oncogene family)
- REEP1 (receptor accessory protein 1)
- RIN3 (Ras and Rab interactor 3)
- RIOX2 (ribosomal oxygenase 2)
- SCUBE1 (signal peptide, CUB domain and EGF like domain containing 1)
- SCUBE3 (signal peptide, CUB domain and EGF like domain containing 3)
- SLC29A3 (solute carrier family 29 member 3)
- SOST (sclerostin)
- SP1 (Sp1 transcription factor)
- SPAST (spastin)
- SQSTM1 (sequestosome 1)
- STRADA (STE20 related adaptor alpha)
- TAF12 (TATA-box binding protein associated factor 12)
- TANK (TRAF family member associated NFKB activator)
- TARDBP (TAR DNA binding protein)
- TBK1 (TANK binding kinase 1)
- TNF (tumor necrosis factor)
- TNFRSF11A (TNF receptor superfamily member 11a)
- TNFRSF11B (TNF receptor superfamily member 11b)
- TNFSF11 (TNF superfamily member 11)
- TP53 (tumor protein p53)
- UBQLN2 (ubiquilin 2)
- UFD1 (ubiquitin recognition factor in ER associated degradation 1)
- VCP (valosin containing protein)
- VDR (vitamin D receptor)
- ZNF687 (zinc finger protein 687)

Set: Paget disease of bone familial
